Organism: Homo sapiens
Source: ChEA3 tissue library, fibroblast
Content: genes co-expressed with the factor in samples of this tissue

Co-expressed genes (300):
BNIP3P1, PIWIL2, MRPS5, NDST4, ANKRD23, CD160, FRMD4B, KLHL32, MAGEB3, TMED5, CTD-2014N11.1, CATIP, ZNF774, HBD, RGR, GVINP1, ERVMER34-1, ZNF580, SCAMP1, RPL9P28, CD28, SSX7, LRRC43, AC093698.1, SLC4A1APP1,
DNAH2, RP11-627K11.1, DNAJC27, FAM216B, SEMA5A, NUCLEOLINP1, RP11-257K9.8, GSDMB, GLRA3, METTL15, ESYT3, RIC3, KLHL42, ACSM3, HNRNPA1P3, RNF222, NEK2, EIF5P1, TTPA, GPX6, AC004129.9, RP11-44F14.1, ACSL6, UBE2L5, PKD2L2,
BCRP2, MTND1P10, RPL7AP10, HSPE1P27, RP5-1198O20.5, TF, PTAR1, SV2C, BCAS3, GSDMC, RPL35P5, AC012454.4, PCYOX1, CTD-2290C23.2, PLIN5, ZNF440, DMKN, DELEC1, ELMO1, VWC2, SLC1A6, RP5-1000K24.2, PRKAR2B, ZRSR2, NDUFV1,
NCMAP, ZNHIT3, HTN3, MTCO1P2, BRCC3, CSK, KRABD5, TCERG1L, SLCO2B1, GPR141, SULT2B1, MPIG6B, NOTCH4, FCAR, CTB-167G5.6, ABCA13, UGT1A7, MTCO1P25, AC019109.1, HLA-DOA, OLA1P2, RP11-266L9.1, MLXIPL, FAM153B, TXNRD2,
ZNF665, SNAPC5, PIGR, FAM27D1, CLEC3A, IGHVII-20-3, NIPBL, CRTAM, ZNF713, FAM227A, CEACAM1, TBCCD1, SLC4A1AP, ODCP, SLC26A8, RPUSD2, RPL24P2, DNASE1L3, NLRC3, RP11-33O4.2, B3GNT6, PLA2G2C, RP11-294O2.1, CDIN1, METTL17,
RHOH, MS4A7, GNG4, PCGF1, AGMAT, FAM180B, TUSC3, VENTXP4, ATP6V0D2, RP5-961K14.2, CFAP300, RP11-12A20.7, FAM86B3P, ZNF91, ODR4, ZNF283, RPL15P3, RBM48, IAPP, AC005281.1, RP11-382D8.5, NPAP1, HELB, OTUD7B, GOLIM4,
ZNF793, CTD-3088G3.8, SUN3, CHST6, PTGR1, TLR7, N4BP2, SLC15A4, BARX2, LRRN2, CFAP92, GIMAP2, GOLGA8R, PTPN23, RPS6KA5, SGK3, STK32A, CYP27C1, RPL10P3, GPATCH8, TNR, ITGAD, SPN, PPP5D1P, CNDP1,
CD200, OTOA, RIMS2, CEACAM19, RPS6P20, RP11-461G12.2, DYNC2LI1, ELOVL7, SLC6A11, POMT2, RPSA2, TYW2, PABPC1P11, RP11-254G11.1, CGAS, FAM133DP, ARL11, CXCR2, SYT17, RNF7, ZNF250, AP003068.18, BNIP3P28, ACKR2, C2orf92,
FBXW10, NECTIN4, CWC25, CRX, PRAM1, STIL, VAV1, BRI3BP, GIMAP1, CIBAR1P2, DUXAP7, DNAH17, CLBA1, ZNF20, SLC17A7, TIMM21, RP11-548H18.2, AARD, HAMP, ZC3H12D, TMEM126B, APOBEC3A, FCRL2, ZYG11B, FAM9C,
CATSPERG, DND1, NMNAT1, CYP4F11, TAF3, DRC8, DHX8, ZNF202, CARD14, RP11-646I6.3, NAA40, RAB27A, EHHADH, SOCS7, MAP3K15, GRB10, IL10, NOS1, GTF2IRD1, RPAP2, SEPTIN7P2, CCNB3P1, COL28A1, DONSON, CSMD1,
RHBG, VMAC, B3GALNT2, NUDT6, RP11-644F5.10, AC016712.1, RP11-586D19.1, ARHGEF39, SLC52A1, YWHAQP5, XRCC2, CCZ1B, CCDC198, RRN3P1, SPACA9, TOGARAM2, CA5A, ZBTB3, SPDYE3, AC110926.4, RP11-208P4.1, RP11-475C16.1, AKAP5, MATK, RP11-365F18.3,
SRP72P2, POTEI, CLIC6, ZNF674, LRG1, FOXL2NB, PTGES3L, PSG6, FTLP6, EMC2, AC156455.2, ABHD14A, ZNF780B, CHRNA5, RP11-730A19.5, KCNB1, FAM221A, SLC8B1, GSTCD, ANKRD36BP2, TIMM29, SEPSECS, SRCIN1, AJM1, LRRN3

Transcription factor: ZNF530 (zinc finger protein 530)
